Sclerostin (SOST)
Therapeutic Target Database, successful target

Gene: SOST
Synonyms: UNQ2976/PRO7455/PRO7476
Function: Negative regulator of bone growth that acts through inhibition of Wnt signaling and bone formation.

Drugs by highest clinical status
Approved: Romosozumab
Phase 3: UX143
Phase 2: LY2541546; BPS-804
Phase 1: AMG 167 (modulator)
